midbrain-hindbrain boundary morphogenesis (GO:0021555)
Mus musculus, miEAA, GO Annotations indirect mature

microRNAs (5):
mmu-miR-146a-5p, mmu-miR-1a-3p, mmu-miR-23b-3p, mmu-miR-7b-5p, mmu-miR-9-5p
